GO0048318 axial mesoderm development
Mus musculus, miEAA, miRWalk GO mature

microRNAs (2):
- mmu-let-7b-5p
- mmu-miR-17-5p
